Matrix metalloproteinase-1 (MMP-1)
Therapeutic Target Database, successful target

Gene: MMP1
Synonyms: Interstitial collagenase; Fibroblast collagenase; CLG
Class: Peptidase
EC number: EC 3.4.24.7
Function: Cleaves collagens of types VII and X. In case of HIV infection, interacts and cleaves the secreted viral Tat protein, leading to a decrease in neuronal Tat's mediated neurotoxicity. Cleaves collagens of types I, II, and III at one site in the helical domain.

Drugs by highest clinical status
Approved: Prinomastat (inhibitor)
Phase 3: CIPEMASTAT (modulator); Marimastat (inhibitor)
Phase 2: Apratastat (inhibitor)
Patented: PMID29130358-Compound-Figure10(2a) (inhibitor); PMID29130358-Compound-Figure18(14a) (inhibitor)
Discontinued in Phase 3: BMS 275291 (inhibitor)
Discontinued in Phase 2: XL784 (inhibitor); RS-130830 (inhibitor); GM6001 (inhibitor)
Terminated: Ro-31-4724 (inhibitor); L-696418 (inhibitor); BB-3644 (inhibitor); RO-319790 (inhibitor); BB-1101 (inhibitor); SC-44463 (inhibitor)
Investigative: 4-Butoxy-N-hydroxycarbamoylmethyl-benzamide (inhibitor); 3-Benzenesulfinyl-heptanoic acid hydroxyamide (inhibitor); N-Hydroxy-4-oxo-4-(4-phenoxy-phenyl)-butyramide (inhibitor); N-Hydroxy-4-(4-methoxy-phenyl)-4-oxo-butyramide (inhibitor); N-Hydroxycarbamoylmethyl-4-phenoxy-benzamide (inhibitor); N-(Ethylphosphoryl)-L-isoleucyl-L-Trp-NHCH3 (inhibitor); N-Hydroxycarbamoylmethyl-4-methoxy-benzamide (inhibitor); 4-(4-Butoxy-phenyl)-N-hydroxy-4-oxo-butyramide (inhibitor); 3-(4-Methoxy-benzenesulfonyl)-pentane-1-thiol (inhibitor); 3-(4-Methoxy-benzenesulfonyl)-hexane-1-thiol (inhibitor); METHYLAMINO-PHENYLALANYL-LEUCYL-HYDROXAMIC ACID (inhibitor); 4-(4-Methoxy-benzenesulfonyl)-butane-2-thiol (inhibitor); RS-39066 (inhibitor); 3-(4-Phenoxy-benzenesulfonyl)-propane-1-thiol (inhibitor); 3-(4-Phenoxy-benzenesulfonyl)-cyclohexanethiol (inhibitor); 3-(4-Methoxy-benzenesulfonyl)-cyclohexanethiol (inhibitor); 3-Benzenesulfonyl-heptanoic acid hydroxyamide (inhibitor); 3-Cyclohexanesulfonyl-heptanoic acid hydroxyamide (inhibitor); PKF-242-484 (inhibitor); Ro-37-9790 (inhibitor); SR-973 (inhibitor); MMI270 (inhibitor)
